Compound: PD020858
Species: Homo sapiens
Database: Probes & Drugs

Targets (4):
- ORAI3 (ORAI calcium release-activated calcium modulator 3): cellular pActivity 4.78
- ORAI1 (ORAI calcium release-activated calcium modulator 1): cellular pActivity 4.78
- TRPV6 (transient receptor potential cation channel subfamily V member 6): cellular pActivity 4.66
- ORAI2 (ORAI calcium release-activated calcium modulator 2): cellular pActivity 4.78
